Gene list: regulation of cellular biosynthetic process
Species: Homo sapiens
Database: Harmonizome dataset GO Biological Process Annotations 2023
Description: Any process that modulates the frequency, rate or extent of the chemical reactions and pathways resulting in the formation of substances, carried out by individual cells. (Gene Ontology, GO_0031326)
Link: http://amigo.geneontology.org/amigo/term/GO_0031326
Set type: biological process
Association: gene-biological process associations from curated gene annotations
Measurement: association by literature curation

Genes (71):
CXCL8, NANOS3, CYP7A1, MED1, ELP4, CCL5, MEAF6, SIRT5, CES1, TM9SF2, GRM5, NR1H4, PUM3, RPL10, EIF2B4, MFSD12, METTL18, RAC1, JADE2, ELP2, KAT7, ELP1, CTNS, JADE1, JADE3,
APP, MSI2, FOXO3, TNFRSF1B, C3, PCIF1, MSI1, ATXN2, JAK2, SIRT1, EIF4E, FFAR3, NOS1AP, PDGFA, ING5, EIF2S1, SIRPA, GEMIN5, CD47, PDK4, FITM2, ING4, ELP5, MTPN, DDX25,
ELP6, MITF, ALDH2, FGFR4, RBM4B, EIF6, METAP1, STC2, CX3CR1, PKP3, MAPKAPK5, ELP3, TSC1, AVIL, CYFIP1, TOM1L1, DUS3L, GCN1, TCOF1, NOLC1, RBM3
